Organism: Candida albicans SC5314
Source: Gene Ontology annotations
Aspect: cellular component
Evidence codes: IBA biological aspect of ancestor

Genes annotated directly (2):
- CAALFM_C600770CA (uncharacterized protein): part of, IBA
- CAALFM_C600540WA (uncharacterized protein): part of, IBA

GO term: Holliday junction resolvase complex
An endodeoxyribonuclease complex that resolves the 4-way DNA intermediates of a Holliday junction into two separate duplex DNA molecules. Can be branch-migration associated.
Identifier: GO:0048476
Synonyms: resolvasome
Parent terms: is a endodeoxyribonuclease complex
